Organism: Rattus norvegicus
Source: Alliance of Genome Resources disease annotations
Evidence codes: IEA electronic annotation

Associated genes (1):
- Atg7 (autophagy related 7): implicated via orthology, IEA based on ATG7 (Hsa)

Disease: autosomal recessive spinocerebellar ataxia 31
An autosomal recessive cerebellar ataxia characterized by global developmental delay with hypotonia and variably impaired intellectual and language development that has material basis in homozygous or compound heterozygous mutation in the ATG7 gene on chromosome 3p25.
Identifier: DOID:0070412
Synonyms: ATG7-RELATED CONDITION; SCAR31
Parent terms: is a autosomal recessive cerebellar ataxia
